rhombomere development (GO:0021546)
Danio rerio, FishEnrichr library GO Biological Process GeneRIF Predicted zscore

Set type: genes predicted for the term from their co-expression with genes already linked to it

Genes (105):
nolc1, cdkn1ca, pcna, cdx4, vrtn, sp5l, ruvbl2, gar1, wnt11, wnt5b, cyp26a1, smarcc1a, rad21a, lbr, akap12b, tbx16, nucleolin, elavl1a, fbl, snu13b, dvl2, lamb1a, chd7, pes1, lama1,
gspt1l, hcfc1a, ttk, tbxta, pip5k1aa, sox19a, hdac1, her1, plrg1, dtl, mapk14a, nog1, sall4, smo, esco2, hes6, sox11b, carm1, dhfr, stm, ncaph, slc16a1b, rarab, dld, cdt1,
apela, alcamb, ccnd1, dkc1, arf1, panx1a, cdc25b, leo1, ybx1, utp25, ddx27, foxi1, cdk2, ddx39ab, fgf3, rac1a, id1, ryk, igf2bp1, prps1a, tdgf1, fgfr1a, prpf8, ezh2, nusap1,
prim1, snai1a, ctcf, smad5, her8a, yap1, uhrf1, gpc4, smarca4a, wee1, selenoh, slc43a1a, vox, fzd7a, cad, foxh1, ewsr1a, rap1aa, ajuba, pou5f3, e2f7, ssrp1a, sae1, mych, metap2b,
cers2b, etv4, nipblb, ror2, actl6a
